Organism: Homo sapiens
Source: Harmonizome dataset DISEASES Text-mining Gene-Disease Association Evidence Scores
Set type: disease
Association: gene-disease associations from automated text-mining of biomedical literature
Measurement: association by text-mining

Genes (49):
- MAG (myelin associated glycoprotein)
- IFNB1 (interferon beta 1)
- SH2D2A (SH2 domain containing 2A)
- NFASC (neurofascin)
- CNTNAP1 (contactin associated protein 1)
- PMP22 (peripheral myelin protein 22)
- GLDN (gliomedin)
- CLDN5 (claudin 5)
- CNTN1 (contactin 1)
- CD79A (CD79a molecule)
- MPZ (myelin protein zero)
- CST7 (cystatin F)
- CD86 (CD86 molecule)
- DLAT (dihydrolipoamide S-acetyltransferase)
- TTR (transthyretin)
- NIN (ninein)
- CD1B (CD1b molecule)
- CCR1 (C-C motif chemokine receptor 1)
- NRCAM (neuronal cell adhesion molecule)
- SKAP2 (src kinase associated phosphoprotein 2)
- PTGDS (prostaglandin D2 synthase)
- OCLN (occludin)
- CD276 (CD276 molecule)
- APOA4 (apolipoprotein A4)
- CCR2 (C-C motif chemokine receptor 2)
- IL17A (interleukin 17A)
- MRC1 (mannose receptor C-type 1)
- TNFRSF1B (TNF receptor superfamily member 1B)
- VEGFA (vascular endothelial growth factor A)
- ALB (albumin)
- CTSA (cathepsin A)
- HLA-DRB4 (major histocompatibility complex, class II, DR beta 4)
- CXCL10 (C-X-C motif chemokine ligand 10)
- CCR5 (C-C motif chemokine receptor 5)
- HP (haptoglobin)
- HLA-DRB5 (major histocompatibility complex, class II, DR beta 5)
- HPR (haptoglobin-related protein)
- CLDN1 (claudin 1)
- CLDN7 (claudin 7)
- CD4 (CD4 molecule)
- IAPP (islet amyloid polypeptide)
- HLA-DQB3 (major histocompatibility complex, class II, DQ beta 3)
- ELP1 (elongator acetyltransferase complex subunit 1)
- TBX21 (T-box transcription factor 21)
- CD83 (CD83 molecule)
- CD55 (CD55 molecule (Cromer blood group))
- TJP1 (tight junction protein 1)
- FOXP3 (forkhead box P3)
- NELFCD (negative elongation factor complex member C/D)

Set: chronic inflammatory demyelinating polyradiculoneuropathy
